Organism: Xenopus laevis
Source: Alliance of Genome Resources disease annotations
Evidence codes: IEA electronic annotation

Associated genes (2):
- kansl1.L (KAT8 regulatory NSL complex subunit 1 L homeolog): implicated via orthology, IEA based on KANSL1 (Hsa)
- kansl1.S (KAT8 regulatory NSL complex subunit 1 S homeolog): implicated via orthology, IEA based on KANSL1 (Hsa)

Disease: Koolen de Vries syndrome
A syndrome that is characterized by developmental delay, intellectual disability, muscle weakness (hypotonia), epilepsy, distinctive facial features and congenital malformations of the heart, urogenital tract and the central nervous system, and has material basis in either a chromosome 17 (17q21.31) microdeletion or a mutation in the KANSL1-gene.
Identifier: DOID:0050880
Synonyms: 17q21.31 deletion syndrome; 17q21.31 microdeletion syndrome; chromosome 17q21.31 deletion syndrome; Chromosome 17q21.31 Microdeletion Syndrome; KANSL1-related condition; KANSL1-related intellectual disability syndrome
Parent terms: is a autosomal dominant intellectual developmental disorder; is a chromosomal deletion syndrome; is a Multiple Abnormalities
